regulation of cell division
Drosophila melanogaster, Gene Ontology annotations

Any process that modulates the frequency, rate or extent of the physical partitioning and separation of a cell into daughter cells.

Identifier: GO:0051302
Parent terms: is a regulation of cellular process
Regulates: regulates cell division
Child terms with annotated genes: regulation of asymmetric cell division (3); regulation of cytokinesis (15); positive regulation of cell division (10); negative regulation of cell division (1); regulation of stem cell division (11)
Aspect: biological process
Evidence codes: IMP mutant phenotype

Genes annotated directly (3):
- CHES-1-like (Checkpoint suppressor 1-like): involved in, IMP PMID:22814603
- Mrtf (Myocardin-related transcription factor): involved in, IMP PMID:19000833
- jumu (jumeau): involved in, IMP PMID:22814603

Further genes annotated to more specific terms (34):
Bruce, klu, Idgf1, lwr, CG15564, tum, dco, scra, fbl, aurA, tra, Spn88Eb, Egfr, numb, insc, pico, Gorab, aurB, Mgtor, cindr, Cp110, Sptz, sti, loco, Arv1,
chinmo, N, rdo, Su(var)2-10, mir-8, Cdc14, nuf, pie, Sxl
